Disease: diffuse idiopathic skeletal hyperostosis
Species: Caenorhabditis elegans
Database: Alliance of Genome Resources disease annotations
Description: A calcinosis that is the calcification or a bony hardening of ligaments in areas where they attach to your spine.
Identifier: DOID:6652
Synonyms: ankylosing vertebral hyperostosis with tylosis; DISH; disseminated idiopathic skeletal hyperostosis; Forestier's Disease; Forestier disease; Forestier Rotes disease
Parent terms: is a calcinosis; is a hyperostosis; is a Spinal Osteophytosis
Evidence codes: IEA electronic annotation

Associated genes (1):
- ent-5 (Equilibrative nucleoside transporter 1): implicated via orthology, IEA based on Slc29a1 (Mmu)
